Organism: Homo sapiens
Source: miEAA, NPInter mature

microRNAs (22):
- hsa-miR-761
- hsa-miR-124-3p
- hsa-miR-519e-3p
- hsa-miR-132-3p
- hsa-miR-1231
- hsa-miR-1910-5p
- hsa-miR-4308
- hsa-miR-488-3p
- hsa-miR-3194-5p
- hsa-miR-223-3p
- hsa-miR-4292
- hsa-miR-548b-3p
- hsa-miR-4283
- hsa-miR-493-3p
- hsa-miR-4266
- hsa-miR-1182
- hsa-miR-1272
- hsa-miR-212-3p
- hsa-miR-4270
- hsa-miR-3127-5p
- hsa-miR-214-3p
- hsa-miR-765

microRNA set: RPH3A
